Organism: Homo sapiens
Source: Harmonizome dataset GO Biological Process Annotations 2015
Set type: biological process

Genes (80):
ADA, ADCYAP1, ADK, AK1, AK2, AK3, AK5, AK9, ALDOA, AMPD3, ATP5F1A, ATP5F1B, ATP5F1C, ATP5F1D, ATP5F1E, ATP5MC1, ATP5MC2, ATP5MC3, ATP5ME, ATP5MF, ATP5MG, ATP5MGL, ATP5PB, ATP5PD, ATP5PF,
ATP5PO, ATP6V0A1, ATP6V0A2, ATP6V0A4, ATP6V1A, ATP6V1B1, ATP6V1B2, ATP7A, BAD, CHCHD10, CTNS, DGUOK, DMAC2L, ENTPD5, FIGNL1, FXN, GUK1, ITPA, LDHC, MSH2, MT-ATP6, MT-ATP8, MT-CO1, NADK, NDUFS1,
NIPSNAP2, NME1, NME3, NME4, NME5, NME6, NME7, NME8, NME9, NSF, NUDT1, NUDT15, NUDT16, OGA, PKLR, PRKAG2, RP2, SAMHD1, SLC25A13, SLC25A25, STOML2, SURF1, TCIRG1, TEFM, TGFB1,
UQCRB, UQCRC1, UQCRC2, UQCRH, VPS9D1

Gene set: purine nucleoside triphosphate metabolic process
The chemical reactions and pathways involving purine nucleoside triphosphate, a compound consisting of a purine base linked to a ribose or deoxyribose sugar esterified with triphosphate on the sugar. (Gene Ontology, GO_0009144)
Link: http://amigo.geneontology.org/amigo/term/GO:0009144
